Organism: Mus musculus
Source: Mouse Genome Informatics, Mammalian Phenotype annotations of single-gene genotypes

Genes whose perturbation gives this phenotype (121):
- Aadacl4 (arylacetamide deacetylase like 4): Aadacl4<em1(IMPC)Ccpcz>/Aadacl4<em1(IMPC)Ccpcz>
- Ackr3 (atypical chemokine receptor 3): Ackr3<tm2b(EUCOMM)Wtsi>/Ackr3<+>
- Add1 (adducin 1): Add1<tm1Llp>/Add1<tm1Llp> PMID:18723693
- Add2 (adducin 2): Add2<tm1Feb>/Add2<tm1Feb> PMID:10845937; Add2<tm1Llp>/Add2<tm1Llp> PMID:10485892
- Ahrr (aryl-hydrocarbon receptor repressor): Ahrr<tm1b(KOMP)Wtsi>/Ahrr<tm1b(KOMP)Wtsi>
- Aicda (activation-induced cytidine deaminase): Aicda<tm1b(EUCOMM)Hmgu>/Aicda<tm1b(EUCOMM)Hmgu>
- Ampd2 (adenosine monophosphate deaminase 2): Ampd2<tm1b(EUCOMM)Hmgu>/Ampd2<+>
- Antxr2 (anthrax toxin receptor 2): Antxr2<em1(IMPC)Wtsi>/Antxr2<em1(IMPC)Wtsi>
- Arfgef1 (ARF guanine nucleotide exchange factor 1): Arfgef1<em1(IMPC)Hmgu>/Arfgef1<+>
- Aspg (asparaginase): Aspg<em1(IMPC)Tcp>/Aspg<em1(IMPC)Tcp>
- Asxl1 (ASXL transcriptional regulator 1): Asxl1<tm1a(EUCOMM)Wtsi>/Asxl1<+>
- Asxl2 (ASXL transcriptional regulator 2): Asxl2<tm1b(EUCOMM)Hmgu>/Asxl2<tm1b(EUCOMM)Hmgu>
- Atp2b4 (ATPase, Ca++ transporting, plasma membrane 4): Atp2b4<tm1Ksch>/Atp2b4<tm1Ksch> PMID:28714864
- Atp8a1 (ATPase phospholipid transporting 8A1): Atp8a1<tm1a(EUCOMM)Wtsi>/Atp8a1<tm1a(EUCOMM)Wtsi>
- Bcorl1 (BCL6 co-repressor-like 1): Bcorl1<em1(IMPC)Tcp>/Bcorl1<em1(IMPC)Tcp>
- Bex6 (brain expressed family member 6): Bex6<tm1.1(KOMP)Vlcg>/Bex6<tm1.1(KOMP)Vlcg>
- Blvra (biliverdin reductase A): Blvra<tm1.1Rsto>/Blvra<tm1.1Rsto> PMID:29195835
- Bmp6 (bone morphogenetic protein 6): Bmp6<em1(IMPC)Ccpcz>/Bmp6<em1(IMPC)Ccpcz>
- Btf3 (basic transcription factor 3): Btf3<em1(IMPC)Tcp>/Btf3<+>
- Ccdc50 (coiled-coil domain containing 50): Ccdc50<tm1b(EUCOMM)Hmgu>/Ccdc50<tm1b(EUCOMM)Hmgu>
- Cdk6 (cyclin dependent kinase 6): Cdk6<tm1Bbd>/Cdk6<tm1Bbd> PMID:15315761
- Cdsn (corneodesmosin): Cdsn<tm1b(EUCOMM)Hmgu>/Cdsn<+>
- Clcc1 (chloride channel CLIC-like 1): Clcc1<tm1b(KOMP)Mbp>/Clcc1<+>
- Clptm1 (cleft lip and palate associated transmembrane protein 1): Clptm1<em1(IMPC)Tcp>/Clptm1<+>
- Cops4 (COP9 signalosome subunit 4): Cops4<tm1a(EUCOMM)Hmgu>/Cops4<+>
- Crlf3 (cytokine receptor-like factor 3): Crlf3<tm1a(KOMP)Wtsi>/Crlf3<tm1a(KOMP)Wtsi>
- Ctsm (cathepsin M): Ctsm<tm1(KOMP)Wtsi>/Ctsm<tm1(KOMP)Wtsi>
- Dhx15 (DEAH-box helicase 15): Dhx15<em1(IMPC)Tcp>/Dhx15<+>
- Diaph3 (diaphanous related formin 3): Diaph3<tm1b(KOMP)Mbp>/Diaph3<+>
- Dnaja4 (DnaJ heat shock protein family (Hsp40) member A4): Dnaja4<tm1b(KOMP)Wtsi>/Dnaja4<tm1b(KOMP)Wtsi>
- Dnajc10 (DnaJ heat shock protein family (Hsp40) member C10): Dnajc10<tm1a(EUCOMM)Hmgu>/Dnajc10<tm1a(EUCOMM)Hmgu>
- Dnase1l2 (deoxyribonuclease 1-like 2): Dnase1l2<em1(IMPC)J>/Dnase1l2<em1(IMPC)J>
- Duoxa2 (dual oxidase maturation factor 2): Duoxa2<tm1b(KOMP)Wtsi>/Duoxa2<tm1b(KOMP)Wtsi>
- Egfem1 (EGF-like and EMI domain containing 1): Egfem1<em1(IMPC)J>/Egfem1<em1(IMPC)J>
- Epb42 (erythrocyte membrane protein band 4.2): Epb42<tm1Llp>/Epb42<tm1Llp> PMID:10359562
- Ercc5 (excision repair cross-complementing rodent repair deficiency, complementation group 5): Ercc5<tm2b(EUCOMM)Hmgu>/Ercc5<+>
- Esrra (estrogen related receptor, alpha): Esrra<tm1.1(KOMP)Vlcg>/Esrra<tm1.1(KOMP)Vlcg>
- Fam135a (family with sequence similarity 135, member A): Fam135a<em1(IMPC)Tcp>/Fam135a<em1(IMPC)Tcp>
- Fbxo36 (F-box protein 36): Fbxo36<tm1b(KOMP)Wtsi>/Fbxo36<tm1b(KOMP)Wtsi>
- Fbxo7 (F-box protein 7): Fbxo7<tm1a(EUCOMM)Wtsi>/Fbxo7<tm1a(EUCOMM)Wtsi> PMID:30840666
- Fkbp6 (FK506 binding protein 6): Fkbp6<tm1b(KOMP)Wtsi>/Fkbp6<tm1b(KOMP)Wtsi>
- Gpc4 (glypican 4): Gpc4<tm2b(EUCOMM)Wtsi>/Y
- Gramd1c (GRAM domain containing 1C): Gramd1c<tm1b(KOMP)Wtsi>/Gramd1c<tm1b(KOMP)Wtsi>
- Gsdma3 (gasdermin A3): Gsdma3<tm1(KOMP)Vlcg>/Gsdma3<tm1(KOMP)Vlcg>
- Gsdme (gasdermin E): Gsdme<tm1b(KOMP)Wtsi>/Gsdme<tm1b(KOMP)Wtsi>
- Gtpbp10 (GTP-binding protein 10 (putative)): Gtpbp10<tm1b(KOMP)Mbp>/Gtpbp10<tm1b(KOMP)Mbp>
- Hbb (hemoglobin beta chain complex): Hbb<tm2Unc>/Hbb<+> PMID:9490703; Hbb<d4>/Hbb<d4> PMID:3839762; Hbb<d4>/Hbb<+> PMID:3839762
- Hint1 (histidine triad nucleotide binding protein 1): Hint1<tm1a(EUCOMM)Wtsi>/Hint1<tm1a(EUCOMM)Wtsi>
- Hs3st3b1 (heparan sulfate (glucosamine) 3-O-sulfotransferase 3B1): Hs3st3b1<em2(IMPC)Mbp>/Hs3st3b1<em2(IMPC)Mbp>
- Hsf2bp (heat shock transcription factor 2 binding protein): Hsf2bp<tm1a(EUCOMM)Hmgu>/Hsf2bp<tm1a(EUCOMM)Hmgu>
- Il6st (interleukin 6 signal transducer): Il6st<tm1b(KOMP)Mbp>/Il6st<+>
- Ints8 (integrator complex subunit 8): Ints8<em1(IMPC)Tcp>/Ints8<+>
- Itfg2 (integrin alpha FG-GAP repeat containing 2): Itfg2<em1(IMPC)J>/Itfg2<+>
- Itgb3bp (integrin beta 3 binding protein (beta3-endonexin)): Itgb3bp<em1(IMPC)J>/Itgb3bp<em1(IMPC)J>
- Katnal1 (katanin p60 subunit A-like 1): Katnal1<em1(IMPC)Tcp>/Katnal1<+>
- Kctd1 (potassium channel tetramerisation domain containing 1): Kctd1<em1(IMPC)J>/Kctd1<em1(IMPC)J>
- Kel (Kell metallo-endopeptidase): Kel<tm1Slee>/Kel<tm1Slee> PMID:19544475
- Kif1b (kinesin family member 1B): Kif1b<tm1b(KOMP)Wtsi>/Kif1b<+>
- Kit (Kit proto-oncogene receptor tyrosine kinase): Kit<W-3Bao>/Kit<W-3Bao> PMID:20536544
- Kitl (kit ligand): Kitl<Sl-36R>/Kitl<Sl-36R> PMID:12242245; Kitl<Sl-39R>/Kitl<Sl-39R> PMID:12242245; Kitl<Sl-d>/Kitl<Sl-d> PMID:12242245
- Kprp (keratinocyte expressed, proline-rich): Kprp<em1(IMPC)Mbp>/Kprp<em1(IMPC)Mbp>
- Mapk15 (mitogen-activated protein kinase 15): Mapk15<tm1b(EUCOMM)Hmgu>/Mapk15<tm1b(EUCOMM)Hmgu>
- Mrpl3 (mitochondrial ribosomal protein L3): Mrpl3<em1(IMPC)J>/Mrpl3<+>
- Mrps22 (mitochondrial ribosomal protein S22): Mrps22<tm1.1(KOMP)Vlcg>/Mrps22<+>
- Mtmr7 (myotubularin related protein 7): Mtmr7<em1(IMPC)Mbp>/Mtmr7<em1(IMPC)Mbp>
- Mysm1 (myb-like, SWIRM and MPN domains 1): Mysm1<tm1a(KOMP)Wtsi>/Mysm1<tm1a(KOMP)Wtsi>
- Nadk2 (NAD kinase 2, mitochondrial): Nadk2<em1(IMPC)J>/Nadk2<+>
- Nfe2l2 (nuclear factor, erythroid derived 2, like 2): Nfe2l2<em1(IMPC)Ccpcz>/Nfe2l2<em1(IMPC)Ccpcz>
- Nt5c1b (5'-nucleotidase, cytosolic IB): Nt5c1b<tm1b(KOMP)Wtsi>/Nt5c1b<tm1b(KOMP)Wtsi>
- Nxn (nucleoredoxin): Nxn<em1(IMPC)J>/Nxn<+>
- Paip1 (polyadenylate binding protein-interacting protein 1): Paip1<em1(IMPC)Tcp>/Paip1<em1(IMPC)Tcp>
- Pde1b (phosphodiesterase 1B, Ca2+-calmodulin dependent): Pde1b<tm1b(EUCOMM)Wtsi>/Pde1b<tm1b(EUCOMM)Wtsi>
- Ppat (phosphoribosyl pyrophosphate amidotransferase): Ppat<em1(IMPC)Tcp>/Ppat<+>
- Prkd1 (protein kinase D1): Prkd1<em2(IMPC)Wtsi>/Prkd1<+>
- Prom2 (prominin 2): Prom2<tm1.1(KOMP)Vlcg>/Prom2<tm1.1(KOMP)Vlcg>
- Prpf39 (pre-mRNA processing factor 39): Prpf39<em1(IMPC)Tcp>/Prpf39<+>
- Ptgis (prostaglandin I2 (prostacyclin) synthase): Ptgis<em1(IMPC)Mbp>/Ptgis<em1(IMPC)Mbp>
- Rad18 (RAD18 E3 ubiquitin protein ligase): Rad18<tm1a(EUCOMM)Wtsi>/Rad18<tm1a(EUCOMM)Wtsi>
- Rbm22 (RNA binding motif protein 22): Rbm22<em1(IMPC)Mbp>/Rbm22<+>
- Rec8 (REC8 meiotic recombination protein): Rec8<tm1b(KOMP)Wtsi>/Rec8<tm1b(KOMP)Wtsi>
- Rev3l (REV3 like, DNA directed polymerase zeta catalytic subunit): Rev3l<tm1b(EUCOMM)Hmgu>/Rev3l<+>
- Rfc1 (replication factor C (activator 1) 1): Rfc1<tm1b(KOMP)Mbp>/Rfc1<+>
- Rnf123 (ring finger protein 123): Rnf123<em1(IMPC)J>/Rnf123<em1(IMPC)J>; Rnf123<em1Nmea>/Rnf123<em1Nmea> PMID:35063657; Rnf123<em2Nmea>/Rnf123<em2Nmea> PMID:35063657
- Rprd1b (regulation of nuclear pre-mRNA domain containing 1B): Rprd1b<tm1a(EUCOMM)Hmgu>/Rprd1b<+>
- Rusc1 (RUN and SH3 domain containing 1): Rusc1<em1(IMPC)J>/Rusc1<em1(IMPC)J>
- Septin14 (septin 14): Septin14<em1(IMPC)Tcp>/Septin14<em1(IMPC)Tcp>
- Sirt6 (sirtuin 6): Sirt6<tm1a(EUCOMM)Wtsi>/Sirt6<+>
- Skic3 (SKI3 subunit of superkiller complex): Skic3<em1(IMPC)Tcp>/Skic3<+>
- Skida1 (SKI/DACH domain containing 1): Skida1<tm1(KOMP)Wtsi>/Skida1<+>
- Slc38a10 (solute carrier family 38, member 10): Slc38a10<tm2a(EUCOMM)Wtsi>/Slc38a10<tm2a(EUCOMM)Wtsi>
- Slc6a14 (solute carrier family 6 (neurotransmitter transporter), member 14): Slc6a14<tm1b(KOMP)Wtsi>/Slc6a14<tm1b(KOMP)Wtsi>
- Slc6a5 (solute carrier family 6 (neurotransmitter transporter, glycine), member 5): Slc6a5<tm1.1(KOMP)Vlcg>/Slc6a5<+>
- Slfn14 (schlafen 14): Slfn14<em1(IMPC)Tcp>/Slfn14<em1(IMPC)Tcp>
- Sox13 (SRY (sex determining region Y)-box 13): Sox13<tm1a(EUCOMM)Wtsi>/Sox13<tm1a(EUCOMM)Wtsi>
- Spink12 (serine peptidase inhibitor, Kazal type 12): Spink12<em1(IMPC)J>/Spink12<em1(IMPC)J>
- Stk16 (serine/threonine kinase 16): Stk16<tm1.1(KOMP)Vlcg>/Stk16<tm1.1(KOMP)Vlcg>
- Stk38 (serine/threonine kinase 38): Stk38<tm1b(KOMP)Wtsi>/Stk38<+>
- Svop (SV2 related protein): Svop<em1(IMPC)H>/Svop<em1(IMPC)H>
- Tdp1 (tyrosyl-DNA phosphodiesterase 1): Tdp1<em1(IMPC)Tcp>/Tdp1<em1(IMPC)Tcp>
- Tenm1 (teneurin transmembrane protein 1): Tenm1<em1(IMPC)Tcp>/Tenm1<em1(IMPC)Tcp>
- Tex2 (testis expressed gene 2): Tex2<tm1.1(KOMP)Vlcg>/Tex2<tm1.1(KOMP)Vlcg>
- Tfr2 (transferrin receptor 2): Tfr2<em1(IMPC)Rbrc>/Tfr2<em1(IMPC)Rbrc>
- Thoc7 (THO complex 7): Thoc7<em1(IMPC)J>/Thoc7<+>
- Tlcd5 (TLC domain containing 5): Tlcd5<tm1.1(KOMP)Vlcg>/Tlcd5<tm1.1(KOMP)Vlcg>
- Tmem94 (transmembrane protein 94): Tmem94<tm1a(EUCOMM)Wtsi>/Tmem94<+>
- Tnip1 (TNFAIP3 interacting protein 1): Tnip1<tm1b(EUCOMM)Hmgu>/Tnip1<tm1b(EUCOMM)Hmgu>
- Ttyh3 (tweety family member 3): Ttyh3<em1(IMPC)Tcp>/Ttyh3<em1(IMPC)Tcp>
- Txnl1 (thioredoxin-like 1): Txnl1<em1(IMPC)Tcp>/Txnl1<em1(IMPC)Tcp>
- Tyw1 (tRNA-yW synthesizing protein 1 homolog (S. cerevisiae)): Tyw1<tm1b(KOMP)Wtsi>/Tyw1<tm1b(KOMP)Wtsi>
- Ubac1 (ubiquitin associated domain containing 1): Ubac1<em1(IMPC)J>/Ubac1<em1(IMPC)J>
- Ulk1 (unc-51 like kinase 1): Ulk1<tm1.1Thsn>/Ulk1<tm1.1Thsn> PMID:18539900
- Usp19 (ubiquitin specific peptidase 19): Usp19<tm1b(EUCOMM)Hmgu>/Usp19<+>
- Usp22 (ubiquitin specific peptidase 22): Usp22<tm1a(KOMP)Wtsi>/Usp22<+>
- Usp24 (ubiquitin specific peptidase 24): Usp24<tm1a(KOMP)Wtsi>/Usp24<tm1a(KOMP)Wtsi>
- Washc5 (WASH complex subunit 5): Washc5<tm1a(EUCOMM)Hmgu>/Washc5<+>
- Xk (X-linked Kx blood group antigen, Kell and VPS13A binding protein): Xk<tm1Ariv>/Y PMID:23122227
- Zc3h12b (zinc finger CCCH-type containing 12B): Zc3h12b<em1(IMPC)Tcp>/Zc3h12b<em1(IMPC)Tcp>
- Zfp174 (zinc finger protein 174): Zfp174<em1(IMPC)J>/Zfp174<em1(IMPC)J>
- Zfp536 (zinc finger protein 536): Zfp536<tm1.1(KOMP)Wtsi>/Zfp536<+>
- Zfp641 (zinc finger protein 641): Zfp641<em1(IMPC)J>/Zfp641<em1(IMPC)J>
- Zswim1 (zinc finger SWIM-type containing 1): Zswim1<tm1b(KOMP)Mbp>/Zswim1<tm1b(KOMP)Mbp>

Phenotype: increased mean corpuscular hemoglobin concentration
greater than the normal Hgb/Hct; the average hemoglobin concentration in a given volume of packed red cells, calculated from the hemoglobin therein and the hematocrit, in erythrocyte indices
Identifier: MP:0005641
Synonyms: high MCHC; high mean corpuscular haemoglobin concentration; high mean corpuscular hemoglobin concentration; increased MCHC; increased mean corpuscular haemoglobin concentration
Parent terms: is a abnormal mean corpuscular hemoglobin concentration
